Organism: Saccharomyces cerevisiae S288C
Source: Saccharomyces Genome Database phenotype annotations

Genes whose perturbation gives this phenotype (6):
- MRS6 (GTPase-activating protein MRS6): conditional, classical genetics PMID:10760132
- RRP14 (ribosome biosynthesis protein RRP14): repressible, classical genetics PMID:17272295
- CHK1 (serine/threonine protein kinase CHK1): null, classical genetics, treatment with ionizing radiation, abbreviated cell cycle arrest in response to DNA damage PMID:10660074
- RPN12 (proteasome regulatory particle lid subunit RPN12): conditional, classical genetics, elevated temperature (37°C) PMID:7621825
- RPN7 (proteasome regulatory particle lid subunit RPN7): conditional, classical genetics, elevated temperature (37°C) PMID:15102831
- DUN1 (serine/threonine protein kinase DUN1): null, classical genetics, cells progress through G2/M checkpoint despite DNA damage PMID:32402080

Further genes annotated to more specific terms (1):
BUB1

Phenotype: cell cycle progression through the G2/M phase transition: abnormal
Progression of cells from G2 phase to M phase of the mitotic cell cycle.
Child terms with annotated genes: cell cycle progression through the G2/M phase transition: abnormal (nocodazole) (1)
